Transcription factor: SALL4 (spalt like transcription factor 4)
Species: Homo sapiens
Database: ChEA3, GTEx co-expression library
Content: the 300 genes whose expression follows the factor's most closely across GTEx samples

Co-expressed genes (300):
LCN12, RGL3, EPOR, COL23A1, PAX8, CRYGN, TG, PLA2G6, NKX2-1-AS1, RMST, PBX4, SLC25A29, DNAAF4, NKX2-1, GOLGA8B, PRTG, SLC26A7, WDR72, INPP5J, SLC4A5, SLC26A4, IYD, TSHR, KCNJ16, ZNF804B,
GOLGA8M, SLC5A8, LINC01571, MIR3907, TMEM147-AS1, KLHL14, HHEX, HOOK3, IFT140, GRK1, PKHD1L1, PLEKHH1, PABPC1L, SFTA3, HIRA, LRRC75B, PPP1R13B, PDE8B, HEMK1, RECQL5, MSANTD2, LIPG, GLCCI1, C16orf89, KATNIP,
SLC12A8, APTR, FOXE1, AKT2, ENTREP1, ZNF486, SLC16A11, CCDC57, MROH1, LINC01508, LNCNEF, POLI, IVD, LINC00896, PPIL2, PAN2, TDRP, PLVAP, KATNAL2, MBD6, GOLGA8A, VEGFA, MHENCR, ZBED2, PLEKHG4B,
SPG7, ATP13A4, CYTH2, PCED1A, GGT2P, FAAH, ZNF518A, RAB11B, MPPED2, RHPN1, TMED4, RBM19, NFRKB, CPAP, KCNC3, EPB41L5, TPO, ZNF76, MMP15, SNX1, WDR6, LUC7L, ARHGAP8, TBX22, NUP62CL,
GGT3P, MUC15, TPMT, FSCN2, GOLGA2P5, FRAS1, PLA2R1, WDR86, AFAP1L2, SORD, NEAT1, LINC02036, WDR27, ZNF114, TCERG1L-AS1, AGRN, RCBTB1, PRPSAP1, FGFRL1, CLBA1, SUCNR1, ENOSF1, ZNF606, THUMPD3-AS1, DDX56,
OBSL1, TMEM234, PARP6, PRPF40B, PRKX, USP40, LRP5L, ZMIZ2, DDX17, C2orf92, LUC7L2, PIGQ, CTSB, BRD2, TCERG1L, SRSF5, LINC01444, MNMIP1, DYNC2I2, EFCAB13, NEK8, HOOK2, MC1R, AHI1-DT, ZDHHC1,
TBL1Y, GMEB2, LRP2, NPNT, CDK10, FBF1, PATZ1, LINC01886, CCDC191, WDR59, ZMAT1, CDK5RAP3, BEND7, TRMT9B, KIFC3, FAHD2A, LENG8, TTC17, RING1, CEP95, ZNF875, HNRNPH1, USP49, DUOX2, ABHD11,
TMEM198B, KNSTRN, TLE6, KRT7-AS, AHSA2P, TFF3, FREM2, LRP8, DDX31, CCDC24, PIGO, ZNF512B, SRSF6, ZNF90, CPQ, SNX22, MRPS25, RASSF4, GGA2, WDR73, DMRT3, ZNF19, CCNO, MTERF4, DEFB131A,
UBXN11, PKNOX1, PWRN3, ZYG11A, IFT25, SALL1, DIO1, CDC50B, RBM39, SDC2, AMELY, UBA1, NAA40, SZT2, SREK1, PPP6R3, CLK2, BMP8A, MYO5C, POFUT2, ZNF577, COQ4, CLN5, C16orf46, TRIB1,
SBF1, FLT4, SPRING1, SH2B1, MTA1, MT1F, LINC01806, PGAP3, MTCH1, MAT2A, STK36, ADCY10P1, LRRC37A3, PRPF3, MARVELD2, CRABP1, PI4KB, D2HGDH, SEMA3D, GOLGA8Q, NR6A1, GLIS3, LINC00336, ZNF334, LINC00174,
ACIN1, ZNF551, MAN2C1, YY1, HSD17B3, ZNF737, TSTD1, GAL3ST3, ANKRD18A, ZNF676, HNRNPA3, UST, OR11L1, SYNE2, C10orf95-AS1, BCAM, ZNF226, MBIP, PABPN1, TBL1XR1, WDR90, PLXNB1, RIC3, NSUN5P1, SLC4A11,
HSP90B1, CCNL2, APBB3, ADM2, SYNE4, ZDHHC23, RANBP17, PNN, PDIA3, QTRT1, ECHDC2, METTL3, ING5, TMEM243, RAD51-AS1, SMARCC2, KDM4B, PARM1, ILF3, METTL25B, DHX16, RRBP1, U2AF1L4, MGAT4C, ZNF135
